Cell type: Splat_342, allen brain
Species: Homo sapiens
Database: Human Reference Atlas ASCT+B tables
Located in: cerebellum
Organ: allen brain
References: Siletti, Kimberly et al. 2022. "Transcriptomic diversity of cell types across the adult human brain." bioRxiv. https://doi.org/10.1101/2022.10.12.511898; https://doi.org/10.1101/2022.10.12.511898

Gene markers (2):
LINC01036, LINC02306
